microRNA set: GAGGUAU
Species: Mus musculus
Database: miEAA, miRBase Seed family mature

microRNAs (2):
- mmu-let-7j
- mmu-miR-202-3p
